Gene set: receptor recycling
Species: Danio rerio
Database: FishEnrichr library Phenotype GeneRIF Predicted zscore
Set type: genes predicted for the term from their co-expression with genes already linked to it

Genes (60):
abrab amh appb arl6 bhlhe22 cacna1aa cacng2a ccdc136b cdh2 cdx1b chd5 clocka clstn1 cntn1b crb3a cyp17a1 draxina eno2 epha4a fbxo5 galr2b glra1 gna13a gphna klf2a
ldb2a lef1 macf1a mbpa mef2d mespaa myod1 ndrg4 nkx2-5 nphs1 ntrk3a nxph1 pax6b pou3f2b ppp3ca pvalb7 rhol robo2 scn8aa shox six1b slc1a2b slc4a4a slc6a5 smad7
snap25a spns2 sptan1 srgap2 stac3 sulf1 tshz3b ubr3 vamp2 zbtb4
